GO term: mitochondrial tRNA wobble uridine modification
Species: Candida albicans SC5314
Database: Gene Ontology annotations
Description: The process in which a uridine in position 34 of a mitochondrial tRNA is post-transcriptionally modified.
Identifier: GO:0070899
Parent terms: is a tRNA wobble uridine modification; is a mitochondrial tRNA modification
Child terms with annotated genes: mitochondrial tRNA wobble position uridine thiolation (1)
Aspect: biological process
Evidence codes: IBA biological aspect of ancestor

Genes annotated directly (1):
- MTO1 (tRNA modification protein): involved in, IBA

Further genes annotated to more specific terms (1):
CAALFM_C114330WA
